# GOBP_REACTIVE_GLIOSIS

Organism: Mus musculus
Source: MSigDB 2026.2.Mm, GO biological process

reactive gliosis

Members (8):
- Gnat2 (G protein subunit alpha transducin 2)
- Itgb1 (integrin beta 1 (fibronectin receptor beta))
- Kcnj8 (potassium inwardly-rectifying channel, subfamily J, member 8)
- Large1 (LARGE xylosyl- and glucuronyltransferase 1)
- Mir7116 (microRNA 7116)
- Myo5a (myosin VA)
- Pomgnt1 (protein O-linked mannose beta 1,2-N-acetylglucosaminyltransferase)
- Pomt2 (protein-O-mannosyltransferase 2)

Exact source: GO:0150103
